# PMC6680049-41419 2019 1821 MOESM1 ESM.docx-3-differentially Expressed PI3K AKT Members AKT1

Organism: Homo sapiens
Source: Enrichr library Rummagene kinases
Set type: gene sets mined from supplementary tables of open-access papers
Resource: https://rummagene.com/

Genes (35):
KIT, VEGFA, COL4A2, FGF5, PRKCA, PIK3R3, LAMB3, GRB2, IGF1R, PDGFB, PIK3CD, VEGFC, ITGA3, PDGFA, FN1, FGF2, COL4A1, LAMA5, VEGFB, CCND1, LAMC2, PDGFRB, CDKN1A, MAPK1, NRAS,
SOS2, ITGA2, JAK1, MAP2K2, PGF, FGF1, COL4A6, EGFR, KITLG, LAMA1

Study: PMC6680049
